TG(22:1(13Z)/22:5(4Z,7Z,10Z,13Z,16Z)/20:4(8Z,11Z,14Z,17Z))
Homo sapiens, Harmonizome dataset HMDB Metabolites of Enzymes

Link: http://www.hmdb.ca/metabolites/HMDB51794
Set type: metabolite
Association: protein-metabolite associations by manual literature curation
Measurement: association by literature curation

Genes (34):
APOA1, APOA4, APOA5, APOB, APOC3, APOE, CD36, CEL, CES1, CETP, CPT1A, CPT1B, CPT2, DGAT1, DGAT2, LIPA, LIPC, LIPE, LIPF, LIPG, LPL, MGLL, MOGAT1, MOGAT2, MOGAT3,
MTTP, P4HB, PLB1, PNLIP, PNLIPRP1, PNLIPRP2, PNPLA3, PNPLA4, SLC27A1
